Organism: Arabidopsis thaliana
Source: Gene Ontology annotations
Aspect: biological process
Evidence codes: IBA biological aspect of ancestor

Genes annotated directly: involved in, IBA (11):
- NRPB6B (RNA polymerase Rpb6)
- NRPB10 (RNA polymerases N / 8 kDa subunit)
- NRPB5 (Eukaryotic rpb5 RNA polymerase subunit family protein)
- RPB5D (RNA polymerase II fifth largest subunit, D)
- RPB5C (RNA polymerase II fifth largest subunit, C)
- AT1G61700 (RNA polymerases N / 8 kDa subunit)
- NRPE5 (Eukaryotic rpb5 RNA polymerase subunit family protein)
- RPB5E (RNA polymerase II fifth largest subunit, E)
- AT5G09380 (RNA polymerase III RPC4)
- NRPB6A (RNA polymerase Rpb6)
- AT3G16680 (DNA binding / DNA-directed RNA polymerase)

GO term: tRNA transcription by RNA polymerase III
The synthesis of transfer RNA (tRNA) from a DNA template by RNA polymerase III (Pol III), originating at a Pol III promoter.
Identifier: GO:0042797
Synonyms: tRNA transcription from Pol III promoter; tRNA transcription from RNA polymerase III promoter
Parent terms: is a transcription by RNA polymerase III; is a tRNA transcription
